CXCR4 chemokine receptor binding
Mus musculus, Gene Ontology annotations

Binding to a CXCR4 chemokine receptor.

Identifier: GO:0031723
Synonyms: stromal cell-derived factor 1 receptor binding
Parent terms: is a CXCR chemokine receptor binding
Aspect: molecular function
Evidence codes: IBA biological aspect of ancestor; IDA direct assay

Genes annotated directly (1):
- Tff2 (trefoil factor 2 (spasmolytic protein 1)): enables, IDA PMID:19064997; IBA
